DNA ADP-ribosylation
Mus musculus, Gene Ontology annotations

The covalent attachment of an ADP-ribosyl group to a residue in double-stranded DNA.

Identifier: GO:0030592
Parent terms: is a DNA modification
Aspect: biological process
Evidence codes: IEA electronic annotation; ISO sequence orthology; ISS sequence or structural similarity

Genes annotated directly (3):
- Parp1 (poly (ADP-ribose) polymerase family, member 1): involved in, ISS; ISO
- Parp2 (poly (ADP-ribose) polymerase family, member 2): involved in, ISS; IEA; ISO
- Parp3 (poly (ADP-ribose) polymerase family, member 3): involved in, ISS; IEA; ISO
